# appendage

Organism: Xenopus laevis
Source: Alliance of Genome Resources curated wild-type expression

An internal or external body part or prolongation that projects from, and is attached to, an organ or the main body of an organism.

Genes expressed here (65):
- aifm2.S (AIF family member 2 S homeolog): (NF stage 51 to 53, RNA in situ) PMID:15254896
- aldh1a2.L (aldehyde dehydrogenase 1 family member A2 L homeolog): (NF stage 52, RNA in situ) PMID:21509899; (NF stage 51, RNA in situ) PMID:21509899; 7 more
- aldh1a3.L (aldehyde dehydrogenase 1 family member A3 L homeolog): (NF stage 54 to 55, RNA in situ) PMID:21509899; (NF stage 52 to 53, RNA in situ) PMID:21509899
- bmp2.S (bone morphogenetic protein 2 S homeolog): (NF stage 53, RNA in situ) PMID:16938438
- bmp4.L (bone morphogenetic protein 4 L homeolog): (NF stage 59, RNA in situ) PMID:15977182; (NF stage 54, RNA in situ) PMID:15977182; 1 more
- bmp7.L (bone morphogenetic protein 7, gene 1 L homeolog): (NF stage 50 to 54, RNA in situ) PMID:23981117
- ccdc50.L (coiled-coil domain containing 50 L homeolog): (NF stage 51 to 53, RNA in situ) PMID:15254896
- col1a1.S (collagen, type I, alpha 1 S homeolog): (NF stage 58, RNA in situ) PMID:15977182
- col2a1.L (collagen, type II, alpha 1 L homeolog): (NF stage 58, RNA in situ) PMID:15977182
- crabp1.S (cellular retinoic acid binding protein 1 S homeolog): (NF stage 56, RNA in situ) PMID:21509899
- crabp2.L (cellular retinoic acid binding protein 2 L homeolog): (NF stage 52, RNA in situ) PMID:21509899; (NF stage 50 to 51, RNA in situ) PMID:21509899; 3 more
- cyp26a1.L (cytochrome P450 family 26 subfamily A member 1 L homeolog): (NF stage 53, RNA in situ) PMID:21509899
- cyp26b1.L (cytochrome P450 family 26 subfamily B member 1 L homeolog): (NF stage 54 to 55, RNA in situ) PMID:21509899; (NF stage 56, RNA in situ) PMID:21509899; 5 more
- ddx39a.S (DEAD-box helicase 39A S homeolog): (NF stage 55, RNA in situ) PMID:19900578
- dimt1.L (DIM1 rRNA methyltransferase and ribosome maturation factor L homeolog): (NF stage 53, RNA in situ) PMID:15254896
- dnaaf5.L (dynein, axonemal, assembly factor 5 L homeolog): (NF stage 51 to 53, RNA in situ) PMID:15254896
- en1.L (engrailed homeobox 1 L homeolog): (NF stage 46 to 48, RNA in situ) PMID:22675213
- ets2.S (v-ets avian erythroblastosis virus E26 oncogene homolog 2 S homeolog): (NF stage 56 to 62, RNA in situ) PMID:9303349
- fgf10.S (fibroblast growth factor 10 S homeolog): (NF stage 56, RNA in situ) PMID:10677252
- fgf2.L (fibroblast growth factor 2 L homeolog): (NF stage 57, RNA in situ) PMID:11237471; (NF stage 55, RNA in situ) PMID:11237471; 1 more
- fgf8.L (fibroblast growth factor 8 L homeolog): (NF stage 56, RNA in situ) PMID:9441681; (NF stage 44 to 46, RNA in situ) PMID:22675213; 2 more
- gdf5.L (growth differentiation factor 5 L homeolog): (NF stage 58, RNA in situ) PMID:15977182; (NF stage 53 to 54, RNA in situ) PMID:15977182; 1 more
- gja1.L (gap junction protein alpha 1 L homeolog): (NF stage 56, RNA in situ) PMID:11578879; (NF stage 52 to 56, RNA in situ) PMID:11578879
- gli1.S (GLI family zinc finger 1 S homeolog): (NF stage 52 to 56, RNA in situ) PMID:11044611
- hoxa11.S (homeobox A11 S homeolog): (NF stage 54, RNA in situ) PMID:11472855; (NF stage 55, RNA in situ) PMID:11472855; 1 more
- hoxa13.S (homeobox A13 S homeolog): (NF stage 55, RNA in situ) PMID:11472855; (NF stage 54 to 58, RNA in situ) PMID:17075873; 6 more
- hoxa9.S (homeobox A9 S homeolog): (NF stage 55, RNA in situ) PMID:11472855
- hoxd10.L (homeobox D10 L homeolog): (NF stage 55, RNA in situ) PMID:11472855
- hoxd11.L (homeobox D11 L homeolog): (NF stage 58 to 60, RNA in situ) PMID:17075873; (NF stage 54, RNA in situ) PMID:17075873; 1 more
- hoxd13.L (homeobox D13 L homeolog): (NF stage 50 to 66, RNA in situ) PMID:23981117
- hoxd13.S (homeobox D13 S homeolog): (NF stage 54, RNA in situ) PMID:17075873; (NF stage 54 to 58, RNA in situ) PMID:17075873
- hoxd9.S (homeobox D9 S homeolog): (NF stage 55, RNA in situ) PMID:11472855; (NF stage 54, RNA in situ) PMID:11472855
- ibsp.L (integrin-binding sialoprotein L homeolog): (NF stage 66, RNA in situ) PMID:18723083
- ihh.S (indian hedgehog S homeolog): (NF stage 51 to 55, RNA in situ) PMID:11044611
- krt12.5.S (keratin 12, gene 5 S homeolog): (NF stage 53 to 62, RNA in situ) PMID:16129821
- krt15.2.L (keratin 15, type I gene 2 L homeolog): (NF stage 55, RNA in situ) PMID:16822559; (NF stage 52 to 56, RNA in situ) PMID:16822559
- krt78.6.L (keratin 78, gene 6 L homeolog): (NF stage 53 to 62, RNA in situ) PMID:16129821
- lef1.L (lymphoid enhancer binding factor 1 L homeolog): (NF stage 50 to 52, RNA in situ) PMID:9739131
- lmx1b.S (LIM homeobox transcription factor 1, beta, gene 1 S homeolog): (NF stage 55, RNA in situ) PMID:11150239; (NF stage 46 to 48, RNA in situ) PMID:22675213
- lrrn1l.L (leucine rich repeat neuronal 1 like L homeolog): (NF stage 51 to 53, RNA in situ) PMID:15254896
- mmp28.L (matrix metallopeptidase 28 L homeolog): (NF stage 53 to 55, RNA in situ) PMID:17823957; (NF stage 55, RNA in situ) PMID:17823957
- mmp9.S (matrix metallopeptidase 9 gene 1 S homeolog): (NF stage 57 to 63, RNA in situ) PMID:16681648
- msx1.L (msh homeobox 1 L homeolog): (NF stage 53 to 55, RNA in situ) PMID:19322766; (NF stage 35 and 36 to 53, RNA in situ) PMID:16938438
- nog.L (noggin L homeolog): (NF stage 53 to 54, RNA in situ) PMID:16938438
- pjvk.L (pejvakin L homeolog): (NF stage 51 to 53, RNA in situ) PMID:15254896
- prrx1.L (paired related homeobox 1 L homeolog): (NF stage 56, RNA in situ) PMID:17303106
- ptch2.L (patched 2 L homeolog): (NF stage 52 to 55, RNA in situ) PMID:11044611
- rbm17.L (RNA binding motif protein 17 L homeolog): (NF stage 51 to 53, RNA in situ) PMID:15254896
- rpf2.S (ribosome production factor 2 homolog S homeolog): (NF stage 51 to 53, RNA in situ) PMID:15254896
- sall4.L (spalt-like transcription factor 4 L homeolog): (NF stage 48, RNA in situ) PMID:15844096; (NF stage 53 to 57, RNA in situ) PMID:21305648; 6 more
- shh.L (sonic hedgehog L homeolog): (NF stage 50 to 55, RNA in situ) PMID:9186057; (NF stage 52, RNA in situ) PMID:11044611; 3 more
- sox9.L (SRY-box 9 L homeolog): (NF stage 50 to 60, RNA in situ) PMID:23981117
- sox9.S (SRY-box 9 S homeolog): (NF stage 53, RNA in situ) PMID:17075873; (NF stage 54 to 58, RNA in situ) PMID:17075873; 1 more
- spry1.L (sprouty RTK signaling antagonist 1 L homeolog): (NF stage 50, RNA in situ) PMID:24823862; (NF stage 54, RNA in situ) PMID:24823862; 1 more
- spry2.S (sprouty RTK signaling antagonist 2 S homeolog): (NF stage 53, RNA in situ) PMID:24823862; (NF stage 54, RNA in situ) PMID:24823862; 2 more
- spry4.L (sprouty RTK signaling antagonist 4 L homeolog): (NF stage 55, RNA in situ) PMID:24823862; (NF stage 53, RNA in situ) PMID:24823862; 1 more
- tbx2.L (T-box 2 L homeolog): (NF stage 56, RNA in situ) PMID:10704879
- tbx3.L (T-box 3 L homeolog): (NF stage 54, RNA in situ) PMID:17075873
- tbx3.S (T-box 3 S homeolog): (NF stage 56, RNA in situ) PMID:10704879
- tbx4.L (T-box 4 L homeolog): (NF stage 50 to 54, RNA in situ) PMID:10704879; (NF stage 54 to 56, RNA in situ) PMID:10704879
- tbx5.L (T-box 5 L homeolog): (NF stage 54, RNA in situ) PMID:10704879
- tbx5.S (T-box 5 S homeolog): (NF stage 54, RNA in situ) PMID:10704879
- tcf3.L (transcription factor 3 L homeolog): (NF stage 50 to 52, RNA in situ) PMID:9739131
- wnt3a.S (Wnt family member 3A S homeolog): (NF stage 52, RNA in situ) PMID:17442299
- wnt5b.S (Wnt family member 5B S homeolog): (NF stage 51 to 53, RNA in situ) PMID:15254896

Identifier: XAO:0000218
Parent terms: is a organism subdivision
